# TFAP2C (transcription factor AP-2 gamma) (part 2 of 5)

Organism: Homo sapiens
Source: TFLink, small- and large-scale evidence

Targets, continued:
SPOCK3, RASSF1, DPY19L1, CEP85L, YOD1, PPM1L, FAM114A2, TIGD5, CFAP68, PBX4, PTPN9, ANKRD13C, GLS2, WNT2B, DCT, ALDH1A2, RAB27B, C18orf63, ACSL1, SRSF12, FBXW2, SPRYD4, GARNL3, SIRT1, ANKRD37,
C2orf72, JUND, LRTM2, TACO1, TDG, SPINDOC, ZBED1, MOB1B, MARS1, SLC1A6, IL12A, IGSF9, ADGRD1, RBM10, OLFML3, SENP5, MBL2, P2RY6, CLIP2, PSMB8, TSSK1B, STX12, DYNC1I2, ZNF146, ST20,
EGLN3, ZNF396, ZNF366, CFDP1, GRB14, TUSC3, APOBEC3A, TMED9, CIMIP2A, GAPVD1, BEGAIN, METTL5, SAE1, ZDHHC8, PTPRK, CIMIP2C, RNASEK, CSF2RB, PTOV1, FAM20A, GEMIN4, OTOR, NHERF1, CKAP2, AKNAD1,
ADORA1, SLC13A4, PELI1, TRIP12, ERMN, ZNF624, TSLIG3A, TTBK2, RUBCNL, CDC25A, ZNF285, MARCHF9, ZNF25, AK9, TCTN3, SPNS2, AVPI1, SART3, SNAP29, LGALS3, MCM8, VEZT, CDON, CELF6, NRDE2,
KLK11, RRS1, CCDC87, COMMD8, GNPAT, MT4, RNASET2, SLC25A43, PHLDA3, ZNF775, KIAA0232, SH2D5, C8orf44, PCK1, GSTA3, RC3H1, EMSY, CSNK2A2, BABAM2, RHBDL3, TLR3, PPEF1, ZNF227, TAFA2, RPL28,
ZNF699, RNF34, KLRG2, C1orf216, ERO1B, ALG1L1P, NOB1, ARMC6, LRIF1, TAF5, TPT1, NUDT15, PNP, ZDHHC16, SMNDC1, ZNF202, CPLANE1, CMAS, PPP2R5C, TMED5, IFT81, SUMO2, MACO1, UBE3A, STK3,
LINC02898, CCNT2, CLNK, NELFE, KLK13, NUDT4B, ZNF200, TMPPE, CAPN7, CLTCL1, SDHD, NPHS1, EBF1, SRSF4, OCLN, LRRC49, TOMM20L, BCL11B, TAOK3, PDZRN3, MEMO1, ALKBH6, NME6, LRP5L, OR6J1,
ETHE1, CPSF1, PCYOX1L, TDRD7, IFNGR2, FAM180A, SMS, NR4A2, ZNF827, TBC1D10C, RHBDD3, FBXL17, STMN1, LOXL2, STEAP1B, PSORS1C2, GSN, RAP1A, ABT1, GLIPR1L2, TBC1D4, ZNF519, BBS9, POLR3E, ANP32A,
ANGPT4, CATSPERQ, HMG20B, FOLR1, COMMD1, RPL31, PSPN, LIMS2, PLAU, PGCKA1, TRDJ1, ANKRD40CL, TMEM158, MEPCE, ST6GALNAC1, RAB6A, SRI, C1orf35, EIF2B2, HMGN2, MINPP1, SLC25A29, BBS7, DCDC2, ZNF354A,
PLK4, MPDZ, FGFRL1, BAALC, C6orf89, NKX6-3, HEMK1, CISH, CRYBG2, POLL, AKAP13, SLC6A8, SPEG, KRT76, ARID5B, RAX, CYP1B1, TM2D1, SEMA5B, GOLGA8B, KAT6B, SIDT2, SRSF3, MARCHF4, RASGRP2,
MAPKAPK2, CFAP20, SMIM10L2B, GNA14, FCRLA, SHBG, HEXD, SP110, TMEM45A, PCBP2, PRSS36, TMEM222, EXOSC10, KCNJ2, ZNF793, HACL1, DCAF7, PLSCR3, PLXNA1, RIBC1, RPS6KB1, KARS1, BECN2, DYNLL2, SHOX2,
KIAA1143, ANKRD44, QRFPR, MLIP, RPGRIP1, TRAPPC4, CTRB1, ADAM15, ALDH2, FXR1, TSC1, CD52, RNF170, YEATS4, TAS1R1, PRPF40B, NAA30, PATJ, DFFA, MIS18BP1, TTBK1, APCDD1L, USP10, BCAT1, ADGRF3,
ALOX5, CETN2, SRXN1, TACR3, TRAPPC9, SEC23A, COPS7B, FUT9, R3HCC1, SH2B2, MRPS27, SLC25A35, IGKC, FMR1NB, H2AJ, FAM209A, BLTP3A, CELF2, RPS6KA5, HNRNPH3, CNN1, PCP4L1, CBFA2T2, FBXO34, SLC39A10,
YWHAG, SCO2, WFDC5, ITPRIPL2, DCTPP1, FLVCR1, NBPF12, CTXND1, CUTC, DRG1, RBM17, PRR19, RGS9, EDEM2, U2AF1L4, TNNC1, IL1R2, EAPP, MELTF, SNX15, PIK3C3, ZNF471, PPIH, PAK4, LPIN2,
ZNF518A, CS, FAM241B, CCDC83, BABAM1, LCE2A, ZNF644, MMP13, PLEKHN1, POLQ, SUGP1, CEP57L1, CHMP3, BTBD16, GTSE1, MCOLN2, GDI1, IRF7, KLF15, DNAH17, DNAJC6, ROBO2, JRKL, CMTM5, FCHSD2,
CCNE1, TOX3, CYB5R5, H2AC7, BCL9, CARHSP1, ADGRG7, UBE2T, MOSPD2, RMND1, MAP3K2, CCNI, AQP7, ENOX1, IMPACT, ANXA2R, NOLC1, KCNK6, PDHX, SCGB2B2, SLC27A6, POMGNT1, NAGPA, WDR37, GTPBP10,
ATN1, ITGA8, NPY2R, SMU1, MORF4L2, CSPG4, DTHD1, SUDS3, ST8SIA1, REEP1, HJV, ANK1, XKR5, TXNRD3, DHX35, GABPA, LMNTD1, ULK3, LAMTOR4, LBR, TRERF1, MAP2K5, MYCN, ZCCHC24, NR2E1,
PCK2, SMAGP, CEP120, PIAS1, SURF6, TMEM259, OSGIN2, BMS1, TMOD2, GSDMA, IQCN, CFAP57, DDIT3, GALNT2, SPRYD3, RFPL2, EDAR, H2AC21, DPF1, USP11, APOC3, DCP1B, ZNF414, MSC, RIPPLY1,
CFAP45, MYO19, POLR2G, ZNF763, ARL2-SNX15, SRPRB, GORASP2, MTHFD1L, TRMT10A, DCUN1D4, USP5, NR1D2, SNRPN, ATXN3, ZNF580, YTHDC1, ITM2C, TTI2, HS3ST1, HOATZ, MT1F, PPP1R12C, UBL5, IL20RA, ITGB2,
KCNIP3, TMEM221, CTTNBP2NL, ZMYND8, IGFBP7, NCK2, SLF2, SSTR2, CCR1, GLDN, AMN, IQGAP3, NDE1, CCDC25, CAP2, NLRP12, C2orf68, C1QL1, TLR1, NPTX2, DNASE1L2, BRK1, KCNV1, CYP26A1, C1GALT1C1,
PGC, ITK, TMEM79, PRPF38B, SLC22A5, EOMES, TFAP2A, HELZ2, RPL18, EMC2, NCKIPSD, ALDH3B1, LIPE, HPSE, DDX41, MTA3, SNX3, PID1, PFDN6, SNED1, TMEM41A, AFMID, RPL37A, PFKP, SPHK2,
TAF4, HLCS, HIVEP1, CNDP1, THEM5, MED12L, EXD3, MTARC1, RPL29, RSPH3, DHRS1, SLC38A2, FIMP1, MYL10, MSI2, CDK19, SLC25A39, GPR158, P3H3, DPH2, FBXO46, KDM1A, CHL1, KCNH6, OR7A5,
LCMT1, IQSEC1, CARS1, PUS7, GPC6, CCKBR, EEF1G, TDRD1, KLF2, RECQL5, ASPH, ATOX1, KLC3, LBX1, IVNS1ABP, NEIL2, VDR, USP20, GAS2, ZNRD2, RRP9, ZFTRAF1, CLCN3, TRMT61B, COQ7,
SEMA7A, ACTR8, B3GNT9, MTAP, TMEM178A, FNDC8, DMXL1, MPIG6B, MYL12B, KRTAP10-2, CTDSP1, MMP15, KBTBD8, KLRK1, CCDC159, C20orf203, ADGRG1, RSBN1L, DHRS12, GGT6, IZUMO4, TM4SF5, CSTF3, DBF4, NUCB2,
CKS2, POLK, MUC6, FAM25G, RNH1, DPM2, HHIPL1, SOX8, RNF113A, HIC1, DALRD3, CRIPTO, SLC18A1, DNTTIP1, LRRC45, ENOX2, BTBD9, SEC23IP, CADM4, REC8, POU2AF1, CASP3, CREBRF, PPP1R12A, WAC,
RTF2, NUP62, SLAIN2, PIK3R2, LLGL1, CLP1, POLE4, SLC39A6, ATP6V1B2, ARHGAP18, DBNL, HSDL1, HBS1L, C21orf91, DLK2, GTPBP8, LY6H, TCL1B, KRT15, RGS8, GTSF1, TYW3, ECHDC2, WAS, QSER1,
PVRIG, PIMREG, C11orf65, UPB1, AKT2, SH3TC1, NPM2, ATP1A1, EEF1AKMT4-ECE2, ID2, CD302, SNX11, WNT11, EBP, SUPV3L1, EXD2, ZFR, ANO1, ATL1, IGLV3-19, FAM110D, P2RX1, OSGEP, NRTN, MAP3K20,
CYSTM1, SOX21, DHRS4, GNAZ, DSPP, TECR, ABCC12, EPS8L1, FKBP7, FAM221A, CUL2, OSGEPL1, TMEM177, RAD54L2, C1QBP, MCUB, LRRFIP2, CWC22, AP2M1, UBXN6, SGF29, ZNF236, SEC11A, CDKN1B, ZFP3,
DNAJC19, TBX19, PRRC2C, TRMT10B, CMSS1, SEPTIN1, MT1B, KANSL3, SPATA2, FAM86B1, ZNF654, ZER1, EIF1, ELP6, VAPA, SDR9C7, CLCNKB, SYTL5, MFAP3L, ZSCAN21, PAX3, GHRHR, EXOSC7, RNASEH2B, ZNF112,
ZNF304, DYNC2H1, CDK10, TRIM6, LRRC38, ZNF266, ATG16L2, PMFBP1, PPM1K, DIS3L, TMEM147, SLC37A3, CLDN14, RELA, DUSP22, BET1, PI4KB, ESRP1, TIFA, WFS1, SCML2, SKIDA1, PODN, L1CAM, JTB,
NALF2, PSMB6, LEF1, SLC35G6, CCDC148, HCCS, PLPP4, SCARF1, LRRC3, RCN1, FAT2, TENT5A, JOSD2, PDCD5, STAU1, TSSK6, ACTB, TESC, CRMP1, ARHGEF15, RSL24D1, ELOC, NAT10, TMED7, PGLYRP2,
FNBP4, SAMD7, TMEM132C, TBC1D5, USP38, DPPA2, ATP6V0A4, SMARCD3, AFG2A, GPR63, RUFY1, RIN3, ZNF563, MIS12, TRAPPC14, UQCRC2, ZNF503, CEP89, USP12, DOCK5, RAB35, ACADL, LRRC59, RNF7, HFM1,
TMEM178B, CORO2B, ELOVL5, TRHDE, RALGPS1, PTRH2, MFGE8, DAGLB, EMC3, SOX12, APOO, RNF212B, C3orf52, ZNF585A, WDR41, ERAP1, CAPS2, NCOA1, SLC6A5, DPYSL2, KCNS1, TRRAP, WDR54, ANKRD6, TRIM58,
GOLGA6A, C4orf33, SLC39A3, PSG9, C14orf132, IL18, KLHDC10, UBALD2, SLC5A5, PIK3C2A, MIX23, TSPYL5, BBS1, LTBP4, NDUFB5, ARRDC4, STOML1, CT45A10, ZNF638, EZH1, SF3B1, ZFYVE9, FAM133B, NEK7, TCHHL1,
ARHGEF26, GALNT10, JMJD1C, GATA2, TES, PABIR1, RFESD, RILPL1, PTMA, ADAMTS5, CDK18, ENPP4, TTC19, MOB3C, SAGE1, PPRC1, TTLL7, ADRA2A, RABEPK, EMC6, RCN2, CELF4, CEACAM19, ISM2, NCAPG2,
COX15, C17orf107, GIMAP8, RNF111, RASSF3, SLC7A6OS, ATOH1, LRRC24, DRGX, DACT1, RUSC2, VCPIP1, MRPL35, TYW2, ZBTB34, AP4S1, CAPS, FAM89B, JAK3, FNBP1, LAMP1, RHOT2, EVL, ST6GALNAC2, TRAIP,
SHISA3, RGS5, RFXANK, PFDN1, MEGF6, SLC30A9, RPL39L, RPUSD4, RBPJ, SCYL3, NRN1L, ARID2, ZBTB7B, DENND2A, MSANTD3, TMEM183A, RMND5A, ARGLU1, ZNF766, SLC45A4, PLBD2, SLC40A1, DCLK3, EEF1AKMT3, LTB4R2,
TAF1B, ABCA5, KLKB1, ECD, ILK, SLC67A1-AS, AP1G2, AP1S1, CD63, BCL7C, KIAA0586, GIPR, PEX11B, GGT5, ZBTB40, RPL38, HOXB5, NOL4L, KBTBD7, NECTIN2, PHF12, MEF2D, MAGOH, APTX, MGAT5,
UNC5C, GOT1, PDAP1, MARK1, SMIM19, ACCS, HIGD1A, PAQR4, CACNA1S, PECR, RCC1L, PRMT2, DMRTC2, ZCCHC7, CHN1, DCTN4, WNT6, AGFG1, GSK3A, RASGRP4, CENPF, CLDN15, TPRA1, YJU2B, BMPR1A,
GDNF, PADI4, TDRD15, ZSCAN30, RHOJ, ZNF43, ROCK1, RIMKLA, PPA2, TMEM144, ACTN4, CTSZ, SCUBE2, GUCA2A, SPSB3, TACR1, ELOB, CEP76, FBRSL1, LRRC75A, PPIP5K2, TBX2, CNTNAP1, SPAG9, NLGN1,
PRR35, SLC30A10, LNPK, RBM24, STAT5A, LRPPRC, CIBAR1, C2orf76, POLR3GL, PTTG1, NEFH, RAB19, NUDT14, CSF3, IGHM, DNAJC3, DNAJB5, ZNF429, RAB37, TFF1, TMEM115, STK17B, HAGHL, GFRA3, CLGN,
NMNAT2, VPS37D, ZNF23, HS6ST1, PGF, TRAJ28, CCT4, SLC25A38, LYST, RETREG1, PLEKHM3, PPARA, RGR, UBE2G1, CERS4, ANKHD1-EIF4EBP3, DSEL, MPHOSPH8, SERINC1, COL4A2, NPY5R, UQCC5, GPRC5A, H2BC3, GPM6A,
CFAP97D2, PTPRA, EGFL7, BAZ2A, TMEM229A, SRC, FBXO44, DRAM2, DENND11, PRIMPOL, MSH5, MOCOS, KCTD17, RORC, OVGP1, ATP2C2, EFNA5, MC5R, CXXC5, TBC1D19, ANGPTL2, NKX3-1, SLC30A3, WNK4, BICRA,
TMA7, PRR36, MREG, MTA1, CHRDL2, DCTD, WDR46, MMEL1, CHMP4C, ZNF197, LOC730098, SYDE1, PIANP, ID3, CPE, ADCY9, ATL3, ZNF264, ZDHHC22, KLK1, FBP1, PSMB7, TMEM254, TLCD4, KHK,
C1QTNF2, AQP5, RNF144B, RNF20, WSCD2, KLK9, UBQLN1, ZFHX4, IGFBPL1, ZNF8, ZNF256, PLEKHA8, LRIG2, MXD1, NAP1L4, OPRK1, TNRC6C, ZNF239, IRF6, YBX2, GTPBP6, ETV5, EPO, KAT5, PPP1R13B,
UBTD2, TRAV38-1, ROPN1B, PDLIM7, SUPT7L, C19orf47, ATP6V1E1, PCBD2, PTK7, GRK1, MORF4L1, PRKRIP1, ZNRF4, EYA4, OXGR1, ST3GAL3, MON2, ZNF688, ARV1, CEP20, FAM3C, FOLH1, GDAP2, SLC61A1, AGBL1,
PAPOLA, CTXN1, SRSF2, PHYHIPL, ALG12, NSD3, SYCE2, ZNF334, ZNF888, EXOC1, NR0B1, RHOT1, CFAP47, LILRB3, EFS, AMPD2, CCNK, GCK, PRAF2, DNAJC21, PALS1, BST1, UBE2G2, PJA2, GMFG,
ARMC8, UBP1, ITGA2, EPS8, RIOK1, FLYWCH1, GBX2, AMIGO3, CHD1L, TRIM44, C8orf48, NUP107, SIVA1, WDR87, DNAJC5, H1-2, MTMR9, ATAD2, SLC7A2, GPR160, SMIM35, GINM1, HNRNPDL, FAAP100, POU4F2,
FZD8, RNF112, HSPH1, HSBP1, GGCX, SRP54, RRM1, CAPZB, HNRNPAB, DMRT2, FOXJ2, RNPEPL1, LYRM2, FKSG49, KRCC1, ZMAT2, CHST13, STX18, NUDT16, SREBF1, THAP5, ZNF79, LBX2, EPHA6, WDR77,
ESCO2, CGN, AP3B1, TCEANC, KEAP1, GRIN3B, DDA1, ZNF280A, RFNG, IL12RB2, PLBD1, TSNARE1, FYCO1, DCUN1D2, ZGPAT, RIBC2, VSIG10L, YLPM1, PKN3, IGF2, TUBB6, SPATA20, UBL3, CSPP1, CHP2,
ZNF550, GDPD5, TOMM20, FBXO9, INTS13, INF2, SYVN1, ATP13A2, PDIA6, TBC1D2B, ZNF280B, SERPINB6, TRIM47, NALCN, GHR, MYL6B, HRK, MNT, BZW2, SYT16, TRIO, UBQLN4, STN1, RAPGEF2, PLAAT2,
ZNF32, CLPSL2, B3GALNT1, SLC43A2, MED23, LRP6, PDE6B, LCAT, CCDC14, ZNF581, VPS54, GDAP1L1, VCF1, GRIA2, DCUN1D1, GH1, CPNE3, FEM1B, TRMO, TIMM22, SIRPG, POU2F2, UACA, CDH2, CHST5,
ZNF76, ZNF134, KANK2, TMX2, ZSCAN18, RASEF, NUMA1, TNPO2, PLAGL2, GID8, TRPM4, COX16, AREG, SEC61A1, ACRBP, CRYL1, DHX34, ENDOU, NT5C3B, DNPEP, SH3KBP1, RPL36AL, VPS50, PAX6, IRF3,
SULT6B1, SPACDR, CPSF2, PRRX2, SEPTIN8, DNLZ, RHBDD1, PPIC, CA5A, HDGF, NPM1, TATDN2, BSND, CDYL2, DHFR2, PAM16, RAB8B, RPA2, CKMT2, CFAP263, ZACN, WDR86, CAMK2A, MAJIN, UNC5A,
PSMD14, WBP4, USF2, CLPP, AQP6, AP3B2, RGL2, SMARCD2, PON2, ELAPOR2, MYPOP, RPH3AL, STX16, ATXN7L2, SMIM13, GPS2, CARNMT1, WIPI1, LAMTOR5, ICA1, WFDC2, OSBPL1A, DHDH, CDKN1C, BRWD1,
FBXO10, KHDRBS1, TEFM, CDH18, PTPN3, MDM4, ELMOD1, SFT2D3, PHIP, SECTM1, EMD, IL16, ZCCHC8, UFL1, CA5B, CAMK2G, DNAH12, GINS4, CHPF, OCRL, SHLD2, HTR2B, PPID, MIS18A, ARPC3,
PDLIM2, RPLP1, ACSL6, CDV3, SARS2, LEO1, CNR2, HOMER1, CDK5R2, ATF7IP2, ICAM3, RTN1, ALDH4A1, FAM20C, TENT5D, PSMG1, GAS6, PDPN, TMIGD3, MAP2K6, DOK6, MFSD6, USP32, KCNE1, CNPY1,
TMEM161B, CBY3, CYP3A43, ABLIM1, RCL1, IGHMBP2, GJA5, SNORC, IL26, NDUFA2, BCL3, NUDCD3, MRPL30, ANKRD18B, NRIP2, STMN2, PDZD7, TMEM247, NODAL, SMOX, PHC2, TRIM69, PEX14, INS, CCDC34,
MOCS2, NAA16, HIRIP3, PIP5KL1, PRKD2, PI4K2B, PAIP1, HERPUD2, ARL17A, RABEP2, IL18BP, C1QC, PPT2, ZFPM1, MYL2, ZNF101, LRRFIP1, TRIM37, HSPA1A, RPP14, CTNNBL1, RILP, ARF5, DOCK2, FASTKD1,
AARS2, ABHD14A, PDS5B, CDCA4, SH3RF1, SACK1F, RHEB, ST6GALNAC3, DNAAF10, ASXL2, IP6K1, GRK3, HOXA10, MTUS2, NEURL2, CLEC7A, SCAF4, SNTB2, TMEM192, LY6G5C, SYNRG, DLX3, KLHL5, TSC22D4, MYO3A,
SAP18, CCDC191, CFAP77, ATP2A2, FAM156A, CALHM3, HSD17B8, IGLV6-57, SART1, ENTREP1, REST, SLC6A19, PTK2, HNRNPUL2, ZNF470, PPARD, RXFP4, FOXJ3, DUSP16, C4orf36, NECTIN1, HS1BP3, DUOXA2, COPZ1, SHLD1,
USP46, SEPSECS, SEMA3E, REEP2, SLC12A5, ATM, KIAA1549, CBL, HECTD4, HTRA3, FAM162B, CTF1, SEL1L, SPATA12, MTREX, PRRC1, CCN2, G2E3, RASA2, OLR1, ACAT1, PPFIA3, HOXD8, FASTKD3, ING5,
MICAL3, MINDY3, HOXA2, TSPAN4, SLC66A2, LY6L, LHFPL3, SKA1, ZNF469, SPHK1, DNAAF9, KLF11, STIM2, KLHL24, CALN1, CRYBG1, TAL1, KANSL2, ERCC8, GJC1, MAD1L1, PEX2, CD99L2, RNF44, ZNF791,
IGF1R, DNMT1, CIAO2B, SEL1L2, TM4SF4, PLCL1, ALOX15B, C1RL, CNOT8, DIPK1B, DDX19A, GGT1, LSP1, PLCH2, ZNF629, TRIP10, DHRS11, TPR, ERCC4, SMIM24, FBLN1, CDH10, RERE, SH3GLB2, N4BP1,
PNPLA1, TRAF2, ACO1, GPR35, LRRC72, GAS2L1, PIK3IP1, PXDN, CFAP54, RPS6KB2, CD59, TUNAR, FJX1, RDX, TRPM3, SCAMP2, PIAS2, TIGD7, SPR, NR2F1, VPS37C, MVK, SEMA3B, ARID3B, KLK12,
ZSCAN32, RXRB, APBA2, SLC60A1, NGF, EMX2, PYGM, RBM45, RAB11FIP5, TNS3, CLDN5, LIN54, TNFSF8, RBM47, ATP5MK, GPR148, TMC7, GNA12, TMEM95, ZWILCH, DCAF16, MAPK6, CCDC85B, STX7, ASPM,
BPIFB2, THTPA, NAXE, CBY1, TFB1M, TAMM41, KYNU, H2BC4, CHRNA7, PCDH8, PACRG, NIPBL, MKS1, CENPB, PPP2R3C, G3BP2, ASCC1, CENPH, EFHC1, EIF1AX, TXNL4A, ERF, FKBP5, BRCC3, APAF1,
SETMAR, TANK, HAX1, SLC2A13, SETD2, NCOA4, PLCG1, SLC12A1, STPG2, RING1, CABCOCO1, DNAI3, SERPINA9, PTGFRN, TAB2, RAP1B, PLSCR2, TYR, PRRG1, COX10, ARRDC3, PLEKHG6, USP13, DKKL1, RNF169,
MSRB1, PHLDB2, DEFB121, CYCS, GRB7, RIPOR1, LIN7A, PARD3B, ATP1A4, RAB12, PTPRD, GAS7, CENPS-CORT, RAB7B, RAN, EIF4A1, INPP5A, FARS2, RTN2, TDRD5, LTA, PDCD1, KIFBP, DIPK2A, FAM120A,
SEMA3A, ATP1B1, CA3, ERCC2, GSTA5, TENT4B, ZNF510, ZNF761, JARID2, CCNC, LYRM1, MTHFD2, IQSEC2, SAR1A, ACOT11, ARMCX3, UQCC4, SVIL, RAB6C, HLA-B, VCF2, NACC2, BPIFB4, MIEF2, DENND4A,
PTP4A3, OR8S1, SAPCD2, FBXL3, MAP3K9, SSX2IP, LGALS12, ZFAND2A, VIPR1, ELP5, PCLO, GTF3C5, DRAM1, ATP4A, SULF1, CORO7, TMX4, PAX2, COMT, DPM1, CDKN3, USP22, DIAPH3, HOPX, CXCR4,
SGSH, C1orf74, CD9, MST1, VSTM2A, GRPR, ZNG1A, IGFALS, TULP3, SLC38A5, NCOR1, CENPA, FLT3LG, AAMP, DYNC2I2, RERGL, ERI3, KCNJ13, MIXL1, NOTCH2, LFNG, DLX2, SULT2B1, KYAT1, CFB,
BCL2L2, MOGAT1, CCR5, OXA1L, NLK, SLTM, ADAM32, UAP1, KPNA4, ADAMTS3, VPS39, IZUMO1R, MND1, FRZB, EEF1A1, TOLLIP, EGFR, ZNF260, TRAJ6, HECTD2, AUNIP, WDR31, OSCAR, PLEKHG7, GLRX2,
DEGS2, HMGCLL1, CADM1, SPPL3, ATG2B, CEP41, QARS1, FADS6, PLK1, ALAD, NUDT3, HAAO, HIF3A, RECQL4, CAMK1, MAN2C1, FNDC5, ROM1, TP53I3, BTBD19, METTL2B, ZNF185, CBFA2T3, PEMT, UBE2L3,
PPME1, ASZ1, ST6GALNAC6, RCOR1, RALGAPB, C19orf44, LYPD4, OGFR, POLR3C, ZBTB16, OGFOD1, ARL8B, ZNF19, IZUMO1, SSH1, CXADR, BCAS2, GPATCH4, VSX1, PPP1R36, PRIM1, ARFGEF2, DNAAF5, ERBIN, SMAP1,
SNRPD3, SRD5A3, ZNF329, CPT1C, EXOC6B, ALDH1A1, NAP1L1, FBXO38, PCYT1A, ADGRF1, ARIH2, CYP46A1, TNNI3, RFX7, DDX47, RBBP4, SERP1, KCNA2, HNRNPLL, TIAM2, BAIAP3, ZNF597, ZP3, ZNF595, SLC35A4,
ABHD17B, CCDC167, CLIP3, GREP1, PADI2, TMBIM1, CCDC124, SAT2, CPZ, ADAMTS16, KRT33B, CDH3, NT5DC2, ADD3, SHMT1, ZNF511-PRAP1, CILK1, MTHFS, CNPPD1, PPP2CA, H2BC14, APBB1, SMAP2, PAFAH1B3, BTF3L4,
SPATA46, IGHV1-24, G6PC3, EDIL3, GATD1, SRRT, CXCL12, PFDN4, ARAP1, CLEC2D, HS3ST2, BPIFB1, GALE, ZNF277, RAMP2, PPP1R14C, LRBA, HSD17B2, DLG5, PHF21A, HMGB3, JAM2, TBP, HEXIM2, CENPX,
RRM2B, PMF1, VDAC3, SENP3, DHRS4L2, MOGS, TSPAN18, PTRH1, NMNAT1, SMARCC1, ZNF711, ZNF70, CPNE7, HNRNPA3, FCRL5, NENF, NDUFC2-KCTD14, FAM50B, R3HDM1, YAE1, HSD17B14, GJC2, RACGAP1, KCNK3, PIK3C2G,
IFT20, NRDC, HYCC2, PPM1G, SNU13, ALPK2, FZD3, TNNI3K, SACK1G, MAP3K11, TMEM275, TMEM120B, NNT, GIN1, DOK7, METTL8, MAPK11, EIF2D, HOXD11, ZNF12, CHRDL1, GMDS, PWWP2B, IL6ST, SHROOM4,
SOCS6, CORO1B, MERTK, KLF13, MEGF8, OPN4, EOLA2, EGLN1, ABCC11, HTR2A, MRAS, PSMA2, TCHP, REV3L, HOXB7, RASSF4, MIER3, SCLT1, PACSIN2, ZNF589, CDCA3, WNT7B, GNMT, CNOT11, GOLGA7,
MRPL52, MNMIP1, CACUL1, CYP4F22, FRAS1, CHIT1, HSPA8, MECOM, NFASC, SLC2A1, TSHR, PRIM2, VSIG10, CST6, CENPO, TCTN2, MARCHF7, COL7A1, NPAS2, COX14, NUBP2, TTC4, ATRIP, APOLD1, BCR,
CYBA, ZNF579, SCHIP1, FNDC7, CDK5R1, HEATR6, TSR2, WNT9B, SOWAHB, MLH3, UPF3A, MRM3, EPC1, OXSM, KCNQ2, DHX33, TBL3, PHF14, CAST, SLC52A1, PSMD1, B3GAT3, RFC2, DPY19L4, RPS27A,
WASHC2C, CPOX, LIMCH1, GALC, NEDD9, ATXN7L3B, NOVA2, UCHL3, ANAPC7, KHDC1, NBPF26, RC3H2, SNCG, RAB4B, DLG2, ZNF627, POLD3, PPARGC1B, ZSWIM9, LYSMD1, TDRKH, NIPAL2, FCHO1, ISX, HCFC1,
ARHGAP35, TSPYL2, RBL2, FBXW4, ELMOD3, GBP2, ATP6V1A, MSL1, HS6ST3, CLK4, DNAJC5B, UBE2E1, EXOC6, NUDT10, TMEM167B, SENP6, C6orf118, CCDC112, MTOR, SPATA31F1, SNCA, GLB1L2, TCAIM, PACSIN1, RETREG2,
ATP6V1F, PRELID1, VWA5B2, TRPM2, TERF2IP, ZNF24, TTPAL, ISCU, TBC1D17, SH2D1A, TRIM26, MUCL3, SKA3, OSBPL5, LEKR1, ZP4, WDR26, CASP10, COL8A1, E2F5, PLIN1, SELENOO, ACTR3C, SLC22A15, WDPCP,
CSNK2A1, PKP2, KLF4, SPOCK2, ACSF3, AGAP3, EHD1, SP3, CAPG, PLAUR, SZRD1, SMO, TIGD6, MAPRE1, SERPINA1, ST3GAL2, ASPSCR1, CDIN1, IL1RAPL2, AVPR1B, THG1L, OMP, STRIP2, CCDC88B, DNAJA3,
ZNF451, CLN5, CEACAM1, ZNF717, TREH, CELF5, TRIM41, CALCOCO1, SMURF1, LRRC47, MCFD2, FUCA2, ANAPC16, DCAF10, ZNF853, NOC2L, TNFAIP1, ZBTB20, PTGFR, TMEM212, CARMIL2, TIAM1, METTL16, STX16-NPEPL1, NCBP2AS2,
FBXL12, SNRNP25, SEMA6A, GRB10, HOXB2, ZBTB37, SLC5A2, PKNOX1, AKR1B15, ARID4B, OS9, IGFL4, SORCS2, IL17RA, FAAH, SCN3A, MOV10L1, TREX1, OOSP4A, PSMC2, CLSPN, SREK1, FURIN, PDGFRL, TKTL2,
FREY1, FSCN1, TMEM175, MTFR1, TLR5, BLOC1S6, BAG2, HIPK1, KMT2C, C1QA, FOXP1, INPP5B, FRMD6, PALM, GIGYF1, TMEM253, PODXL, FOXO3, CXCL2, JMJD7, ZNF782, DNAAF8, FCRLB, GM2A, SIGIRR,
MED18, LINGO1, RAB38, SLC25A22, ADCY3, ACKR3, BIN1, VARS1, SMPD4, TLCD4-RWDD3, HDIP1, TCIRG1, SDHB, PCMTD2, DVL3, ZNF681, UNKL, YBEY, SLC17A3, TNPO1, ZNF696, MAD2L2, FASN, TASOR, SCGB3A2,
PLA1A, KIAA2013, MFAP2, FOXL2NB, STAP2, RNF150, EHD2, DAB2IP, ZNF529, ABCF3, DRC2, ANKRD34B, MLXIPL, MRPL9, POLR3F, MRPL54, CDH7, EIF4G2, B9D1, SNCB, RGPD2, SBK3, TLCD1, PAQR3, GYG1,
SLC9A2, HES7, VAX2, CREM, LRP1, SPMAP1, SLC25A44, ELP4, MARVELD2, TCEAL4, RHOBTB3, CMTM8, IFITM3, ZNF490, METAP1, ECE1, CIPC, KLK7, CRISPLD2, ARHGAP5, TAF1D, CDC7, NDFIP1, KIF13A, VAV3,
HYOU1, ATP2B1, PLAAT5, LTBR, STMND1, GIPC2, SYNM, TEKT4, ZNF441, UVSSA, DCLK2, C5orf15, PAF1, CSKMT, RHOG, ADNP, PARP10, ZSCAN22, SPTSSA, COA7, EXD1, SASH1, TTC23, SH3BGR, RRM2,
CSDE1, ZNF609, USP43, AFTPH, RCAN1, FDX1, ATP23, FOXL1, VEGFC, WDR81, CD37, COL27A1, PXMP4, KRTAP3-1, ZSCAN26, MIF4GD, TSPAN19, COG6, PABPC4L, APLNR, PMEPA1, SHISA5, DOCK10, RFXAP, ZNF397,
SSH3, TJP3, PLEKHG1, VPS41, TEP1, QSOX2, AKAP12, ZNF431, HEXB, FOXO6, FOXS1, FGD2, NDRG3, DDX3X, LGALS1, ZC2HC1A, TAF15, MXD3, S100A5, LPGAT1, LRP2BP, WDR83OS, GNG10, RNF25, GK,
POLA1, ATG4A, CLOCK, LTBP3, RBX1, TTLL5, TF, MAP7D1, SERHL2, CMC4, GFOD1, MTRNR2L1, NEDD8, DDHD2, ZNF709, NKX2-2, EYA3, CPLX2, MMD, XKR6, ARHGAP8, SAT1, ZNF582, SLF1, FUT1,
MRPS18C, STK25, ERH, LOC102723971, CRIM1, NEBL, USP40, PIGA, DAB1, CISD3, SPTBN1, CCN3, IL17RB, PI4KA, WDR59, SETD4, HAND2, TNNI2, COG7, FGF18, CLEC4G, INSYN2A, FAM177A1, SLC32A1, HTR7,
ATP8B4, JADE2, ZNF525, CRISPLD1, LHFPL2, SYCE1L, CDK5RAP3, DHX15, ACADSB, ATXN7L1, RNASEK-C17orf49, CYP26B1, MRPS22, AGBL5, FANCB, ATP8B1, RNFT2, MCU, WDR6, FAM174C, ZNF385A, HEXIM1, GNG7, DCP2, MAP2K1,
DGKA, PACS2, CLDN19, ELP1, CCT7, DMRT1, DDX56, RPS8, SLC17A5, HTR2C, C7orf57, GLYCTK, ZNF592, FMNL1, NSMCE1, TTC33, COLEC11, TANC2, PNOC, ARL2, STEEP1, ATP10B, UNC5CL, AGMO, MT1E,
KIF18B, NKAIN4, GALR1, RPA3, MRS2, ZW10, LEPROTL1, ZNF507, EPM2A, TRNT1, AARD, PAX7, POLG2, FAM78B, CROCC2, IDS, PCSK9, CCT8, BHLHA15, CCDC89, FSD1, ZMYND12, SLC24A5, APOBEC3G, STAT3,
POLM, ADAM17, ZNF324, PSRC1, CRY2, PIWIL3, CRLF3, SLC39A8, MRPS26, RPL22L1, DNAJC8, SCN9A, LYAR, CAPN8, IFT25, HCAR1, DAGLA, FREM3, PIGW, NKIRAS1, SWAP70, MTPN, ENTPD5, PHPT1, DDX54,
MOSMO, ESYT2, PTPRB, ZBTB11, LGR5, MTRFR, ARPC1B, LOC402624, CTAGE1, BNC2, ADAM23, SGPL1, NFS1, PPP4R3B, PRKAR2A, FAM204A, ACP5, NAA80, ZYG11B, CHMP2B, ZFP14, TNNT1, PCDHGA2, LAMB3, DCBLD1,
NSUN3, CASZ1, ZNF136, HDAC4, STOM, CYP4B1, GNG4, ITGA10, SLC18B1, CDC23, ISG20L2, PLXNC1, PIBF1, PTPN14, ABHD13, BAHD1, LDOC1, TCF24, MRPS2, CMIP, ALG3, PDE4DIP, FPR1, NDUFB9, USHBP1,
PMPCB, HSPE1, MFAP5, CITED4, SLC9A7, EIF3M, PLCXD1, SNX25, TRIM6-TRIM34, PTGS2, RPS11, LMTK2, TAPT1, MAP3K21, CCDC157, SLC27A2, SMC5, TLR9, ISL2, CSH2, FPGT, PCOLCE2, MPV17L, ZNF701, KPNA5,
ZNF263, OGFRL1, PSEN1, PGR, AFAP1, RPS12, HCFC1R1, CDC20B, E4F1, ZNF75D, SLC16A12, TUT7, TSLIG3C, OPLAH, MYO10, LPAR3, GFAP, LGMN, THAP9, NUP155, GGACT, FOXJ1, EMX1, ECPAS, CIDEA,
EBNA1BP2, USP21, MTHFD1, SLC2A3, PSIP1, SLC25A28, ARHGAP25, C3orf62, ALKBH7, CDK6, UBE2C, XRCC1, C15orf62, PALM2AKAP2, ATP5F1C, CCZ1, ZFYVE16, B4GALNT4, METTL27, C1orf198, DTYMK, PRELID3A, ACOX2, SNX16, ZDHHC9,
VWA7, BCL2L13, LHX3, NSMF, FAM193B, CISD1, ZNF641, PUM2, ARID4A, EIF3I, METAP2, EVA1B, SARAF, BAP1, CD96, NUTM1, NOTO, TDRD3, FKBP9, AMER1, FKBP10, CHD6, ZMAT3, CCDC68, SIAH2,
SALL2, INTS12, MBLAC1, CLDN1, ZNF831, ZNF282, ETFA, RNF212, CCL27, TMEM131L, URGCP-MRPS24, MGAT4B, TMEM208, TLR2, MRPS5, SPMAP2, SETD3, ZCCHC14, ZNF226, NANOS3, MRPS15, HAT1, HMGCS1, SLC17A7, RAB18,
TRIM13, XXYLT1, PGAP6, DNAH11, PROK2, TRAPPC1, RETSAT, NMRAL1, KRT8, PKP4, IGFBP4, FCF1, HPRT1, CWF19L2, VPS4A, DGAT2, PEG10, NFIB, SELENOP, ATIC, NXNL2, C18orf54, DLL4, ZNF423, LEMD2,
MIA3, TMEM86A, KLF3, FOXD1, LHX8, GCM2, FOXK1, PLPBP, BEND5, ZNF620, ZNF646, MOG, TRMT9B, DENND5A, ZNF160, KDM3B, DNAL4, NCOA7, SEMA6C, CALCA, POGLUT1, WDR91, YJU2, HSD17B1, FDX2,
GLB1, CHD7, RNF114, CFAP298-TCP10L, HPS4, MACC1, CRACDL, SLITRK6, TAS2R14, CYLD, SCAMP3, VSTM2B, MIEN1, PTCD1, PLXNA2, GPX8, NIBAN1, IRS1, CCNO, AMOTL1, MED8, GOLGA8A, ACOT9, KRTAP1-4, C9orf78,
KCNE2, NRN1, FOXH1, GAR1, CPS1, AUTS2, KCNK4, CA8, CHST11, AACS, EDARADD, SOHLH1, OR2T4, LDHD, HADH, DUSP11, RAB6B, NAA25, TRDJ3, NEIL1, GJB3, DEFB134, ZNF668, NRXN3, GLIS1,
FOXK2, ALDH9A1, SPATA17, SLC26A9, MT-ATP6, LONRF1, PKIA, RIMOC1, CSHL1, THUMPD3, UBA52, ORAI1, AK6, BUD31, PTPRJ, TRIM65, WFDC13, QSOX1, EXTL1, CXCL13, FAM43B, IL17C, NEUROD2, CUL4B, TCAF1,
TMED4, CPEB1, ANKZF1, CCDC88C, PLEKHD1, MTRF1, ZC4H2, TMC4, ABCA4, FRMD1, LGI4, PRSS16, LMBRD1, PIGH, GHRL, MIGA2, MSL3, CLASP1, ARHGAP1, ZMIZ1, CNTRL, BRIX1, ZNF584, PCNT, SORT1,
AFG3L2, NETO1, MYO1A, PDIA3, AASS, ACE, FAM217B, EVI5L, SEMA4A, YTHDF3, GPR139, SH3BGRL3, ALK, ARRDC1, C6orf52, TWF2, KLHL23, SPATA13, TRAV3, ANGPT1, GINS2, AP1M1, CRTAP, LUC7L3, CEACAM8,
ZNF608, TSPAN17, HS3ST5, FAM50A, HSF4, PTPA, ACOT12, SEC14L2, LRRK1, OXCT1, DGKQ, SNUPN, C6orf47, CALML5, TRPV3, VKORC1, NCAPG, TMEM38B, CBX3, ARHGAP45, LGALS9, PRKAB1, ARHGDIA, IPO11, ESPL1,
KRTAP3-2, HADHB, H3C15, MICU2, MPZ, ASB16, HOXA1, MRC2, PEX6, NIPSNAP3B, ZNF823, ANKLE2, AIM2, TOR1AIP1, TMEM39A, ZNF292, EPN2, PSKH2, C5AR1, FBXW9, EIF2B4, MTHFSD, CAMSAP1, OGFOD3, CLCN5,
QTRT2, CUL7, MFAP1, HCN1, ANKRD40, ETF1, PHF2, CYB5B, PROM1, NOX4, CREB5, BBS12, MRPS33, HSD17B4, HSPE1-MOB4, LZTS2, ATG4C, ACTN2, ZNF501, NAMPT, THSD4, HS6ST2, EN1, PDXK, ZNF768,
AGTPBP1, SMUG1, NIPA1, ATMIN, MMP14, DMRTA1, TET3, GTF3C4, FAM228B, HENMT1, PUS1, SEMA3D, LGALS7, ZBTB38, TFAM, POC5, CAPN12, HEXA, KRT85, CDR2L, NUCLEOLIN, DYNLRB1, THAP2, SAXO1, ATAD1,
LZIC, TK1, RASL11B, P4HB, NDUFB3, ARSI, ACBD3, NUP205, ZNF138, ATP5MJ, ABCB6, PRSS53, PHYHD1, ZNF287, TMTC2, NOL8, MASP1, KIF19, PNRC2, ZNF418, CCSER2, CEP162, DAO, GLCCI1, MYG1,
ACTR1A, ADIG, HABP4, FIBCD1, CAP1, PTGES3, DDX55, C6orf136, ASB13, HSD3B7, RANBP2, CPSF3, UBE2A, CAPN2, FSTL4, SUN1, EPOR, TSPAN13, TOP2B, VSTM5, GARRE1, THAP7, VPS26A, TFIP11, BRI3BP,
SCNM1, SPON1, SNX4, SOBP, RAD17, GNL3L, EFCAB5, RTL8B, MCRIP2, RER1, CYP4X1, SLC60A2, AOC1, SMIM10, ANXA8, STRADA, KCNH4, E2F4, TSPAN8, TOMM34, GANAB, CCDC69, RCBTB2, IL6R, FHIP1A,
FBN3, TBX18, MYOD1, MAL, PECAM1, DCHS1, H2AC4, HEYL, PTGES2, OSBPL3, DEAF1, TMC2, DSTYK, DTX3L, TKTL1, MGA, PUS10, HINFP, CACNA1C, LIPT2, SBK2, ZNF773, RTEL1-TNFRSF6B, ARMC5, S100A16,
CAD, SLC35B4, DGCR8, CFAP97, THEM4, FTSJ1, ZNF784, ARL1, CREB1, UNC45A, SSTR5, COMTD1, MEIOB, DNAJC18, UVRAG, HOXD3, USH2A, CDC37, EGFL8, HSPB9, TAMALIN, SUMF1, ELAC1, PIP4K2A, UBR1
